Organism: Homo sapiens
Source: Gene Ontology annotations
Aspect: biological process
Evidence codes: ISS sequence or structural similarity

Genes annotated directly (3):
- DRD2 (dopamine receptor D2): involved in, ISS
- FGFR2 (fibroblast growth factor receptor 2): involved in, ISS
- EPHA7 (EPH receptor A7): involved in, ISS

GO term: branching morphogenesis of a nerve
The process in which the anatomical structures of branches in a nerve are generated and organized. This term refers to an anatomical structure (nerve) not a cell (neuron).
Identifier: GO:0048755
Parent terms: is a morphogenesis of a branching structure; part of nervous system development
